DisGeNET Gene-Disease Associations
Organism: Homo sapiens
Source: Harmonizome
Gene-disease associations sourced from curated repositories, GWAS catalogues, animal models and the scientific literature

CPLANE1, GYS2 (Glycogen Synthase Deficiency)
VPS45 (Familial Myelofibrosis)
FUT4, IL6, MOG, PMPCA (Brainstem Encephalitis)
FCGR2A, FCGR2B (Idiopathic Thrombocytopenia)
CEACAM5 (Biliary Adenoma)
BRD7, TNF, UBAC1 (Abdominal Abscess)
CDKN1C, CORO1A (Disorder Of Chorion)
SF3B1, TET2 (Dysplastic Granulopoesis)
CSN1S1, MPO (Male Accessory Gland Infection)
ACHE, PON1 (Cholinergic Crisis)
DSP (Progressive Cardiomyopathic Lentiginosis Syndrome)
FCGR1A (15Q Overgrowth Syndrome)
MOGS, SLC29A2 (Breast Adenolipoma)
C5 (Generalized Seborrheic Dermatitis)
SCT (Acute Leukemia In Remission)
MMUT (Methylmalonyl-Coenzyme A Mutase Deficiency)
NOS1, NOS2 (Hepatosplenic Lymphoma)
PRNP (Spongiform Encephalopathy With Neuropsychiatric Features)
HLA-DQA1, HLA-DQB1, HMGB1, IL6, TGM2, TNF (Celiac Disease In Children)
FGF21 (Insulin Lipoatrophy)
AHSG, ITGB6, SLC35A2 (Short Corpus Callosum)
ADAMTSL4, FBN1 (Familial Ectopia Lentis)
AR, SMN1, SMN2 (Bulbar Weakness)
PTEN (Teratoma Of Testis)
ADRB3, NGF, P2RX7, TAC1 (Neurogenic Bladder Dysfunction)
B3GLCT (Bicuspid Pulmonary Valve; The presence of a bicuspid pulmonary valve. (Human Phenotype Ontology, HP_0005182))
GORASP1, RELA, SUMF2, SYT1, WNK1 (Disease Caused By Shigella Boydii)
TNF (Splenic Infection)
APOE, GH1, PRNP (Iatrogenic Jakob-Creutzfeldt Disease)
CDK4, CDK6, CDKN2A, PPM1D (Brain Stem Neoplasms, Primary)
